GO term: CTP salvage
Species: Drosophila melanogaster
Database: Gene Ontology annotations
Description: Any process which produces cytidine 5'-triphosphate (CTP) from derivatives of it, without de novo synthesis.
Identifier: GO:0044211
Synonyms: CTP biosynthetic process via salvage pathway; cytidine 5'-triphosphate salvage
Parent terms: is a CTP biosynthetic process; is a pyrimidine ribonucleotide salvage
Aspect: biological process
Evidence codes: IEA electronic annotation

Genes annotated directly (2):
- Uck (Uridine-cytidine kinase): involved in, IEA
- l(2)k01209 (lethal (2) k01209): involved in, IEA
